Organism: Rattus norvegicus
Source: Gene Ontology annotations
Aspect: biological process
Evidence codes: IBA biological aspect of ancestor; IEA electronic annotation; ISO sequence orthology; ISS sequence or structural similarity

Genes annotated directly (5):
- Krt28 (keratin 28): involved in, IBA
- Tgfb2 (transforming growth factor, beta 2): involved in, ISS; ISO
- Krt27 (keratin 27): acts upstream of or within, ISO | involved in, IBA
- Krt25 (keratin 25): acts upstream of or within, ISO | involved in, IBA
- Krt17 (keratin 17): involved in, ISS; IEA; ISO

Genes annotated directly: involved in, IEA; ISO (5):
- Dlx3 (distal-less homeobox 3)
- Dsc1 (desmocollin 1)
- Krt71 (keratin 71)
- Rhbdf2 (rhomboid 5 homolog 2)
- Wnt10a (Wnt family member 10A)

Genes annotated directly: involved in, ISO (4):
Gli2 Lamc1 Bcl2 Pla2g10

Genes annotated directly: acts upstream of or within, ISO (25):
Fgfr2, Tmem79, Shh, Intu, Gorab, Ext1, Smo, Sostdc1, Foxe1, Igfbp5, Ngfr, Runx3, Runx1, Fgf7, Foxq1, Notch1, Tp63, Atp7a, Snai1, Naglu, Ctsl, Dicer1, Fst, Fgf10, Ctnnb1

GO term: hair follicle morphogenesis
The process in which the anatomical structures of the hair follicle are generated and organized.
Identifier: GO:0031069
Parent terms: is a anatomical structure morphogenesis; is a hair cycle process; part of hair follicle development; part of epidermis morphogenesis
